lipoyl(octanoyl) transferase activity
Danio rerio, Gene Ontology annotations

Catalysis of the reaction: L-lysyl-[protein] + octanoyl-[ACP] = H+ + holo-[ACP] + N6-octanoyl-L-lysyl-[protein].

Identifier: GO:0033819
Synonyms: lipoate/octanoate transferase activity; lipoyl (octanoyl)-acyl carrier protein:protein transferase activity; lipoyl (octanoyl)-acyl-carrier-protein-protein N-lipoyltransferase activity; octanoyl-acyl carrier protein-protein N-octanoyltransferase activity; octanoyl-acyl-carrier-protein-protein N-octanoyltransferase activity; octanoyl-acyl-carrier-protein:protein N-octanoyltransferase activity
Parent terms: is a acyltransferase activity, transferring groups other than amino-acyl groups; is a catalytic activity, acting on a protein
Aspect: molecular function
Evidence codes: IBA biological aspect of ancestor; IEA electronic annotation; ISS sequence or structural similarity

Genes annotated directly (1):
- lipt2 (lipoyl(octanoyl) transferase 2): enables, IEA; ISS; IBA
